GO term: regulation of steroid biosynthetic process
Species: Sus scrofa
Database: Gene Ontology annotations
Description: Any process that modulates the frequency, rate or extent of the chemical reactions and pathways resulting in the formation of steroids, compounds with a 1,2,cyclopentanoperhydrophenanthrene nucleus.
Identifier: GO:0050810
Synonyms: regulation of steroid anabolism; regulation of steroid biosynthesis; regulation of steroid formation; regulation of steroid synthesis; regulation of steroidogenesis
Parent terms: is a regulation of steroid metabolic process; is a regulation of lipid biosynthetic process
Regulates: regulates steroid biosynthetic process
Child terms with annotated genes: positive regulation of steroid biosynthetic process (14); negative regulation of steroid biosynthetic process (16); regulation of vitamin D biosynthetic process (5); regulation of bile acid biosynthetic process (7); regulation of steroid hormone biosynthetic process (7); regulation of sterol biosynthetic process (13); regulation of estrogen biosynthetic process (1); regulation of progesterone biosynthetic process (3); regulation of testosterone biosynthetic process (4)
Aspect: biological process
Evidence codes: IBA biological aspect of ancestor; IEA electronic annotation

Genes annotated directly (2):
- STAR (steroidogenic acute regulatory protein): involved in, IBA
- ASAH1 (N-acylsphingosine amidohydrolase 1): involved in, IEA

Further genes annotated to more specific terms (41):
MARCHF6, SNAI2, ERLIN2, SREBF1, NR0B1, TNF, CYP7A1, MC2R, CLCN2, CES1, FGF19, SCAP, EGR1, ABCG4, H6PD, F1RTW1, BGLAP, BMP2, PROX1, DGKQ, AQP8, FANCD2OS, LPCAT3, FGF1, FSHB,
BMP6, NR1D1, GGCX, FGFR4, CREB1, CGA, PAQR3, CHLSN, NFKB1, APOE, SREBF2, IFNG, PRL, SNAI1, STARD4, INSIG1
